abnormal spermatogonia morphology
Mus musculus, Mouse Genome Informatics, Mammalian Phenotype annotations of single-gene genotypes

any structural anomaly of the large unspecialized male germ cells that give rise to spermatocytes

Identifier: MP:0006378
Synonyms: abnormal spermatogonium
Parent terms: is a abnormal male germ cell morphology
Child terms with annotated genes: abnormal spermatogonia number (19)

Genes whose perturbation gives this phenotype (23):
- Ddr2 (discoidin domain receptor family, member 2): Ddr2<slie>/Ddr2<slie> PMID:18483174
- Fancb (Fanconi anemia, complementation group B): Fancb<em1Shnk>/Fancb<em1Shnk> PMID:26123487
- Sohlh2 (spermatogenesis and oogenesis specific basic helix-loop-helix 2): Sohlh2<tm1Miya>/Sohlh2<tm1Miya> PMID:19014927; Sohlh2<tm1Fkh>/Sohlh2<tm1Fkh> PMID:18339773
- Spata2 (spermatogenesis associated 2): Spata2<em1Jliu>/Spata2<em1Jliu> PMID:29025062
- Ehd1 (EH-domain containing 1): Ehd1<tm1.2Haba>/Ehd1<tm1.2Haba> PMID:20359371
- Rnf138 (ring finger protein 138): Rnf138<tm1.1Lwan>/Rnf138<tm1.1Lwan> PMID:28518149
- Apaf1 (apoptotic peptidase activating factor 1): Apaf1<tm1Her>/Apaf1<tm1Her> PMID:10656767
- Hmga2 (high mobility group AT-hook 2): Hmga2<tm1Cha>/Hmga2<tm1Cha> PMID:12032866
- Lancl1 (LanC (bacterial lantibiotic synthetase component C)-like 1): Lancl1<tm1.1Pfw>/Lancl1<tm1.1Pfw> PMID:35469022
- H3f4 (H3.4 histone, cluster member): H3f4<em1Osb>/H3f4<em1Osb> PMID:28099840
- Mettl5 (methyltransferase 5, N6-adenosine): Mettl5<em1Schne>/Mettl5<em1Schne> PMID:32217665
- Csnk2a2 (casein kinase 2, alpha prime polypeptide): Csnk2a2<tm1Dcs>/Csnk2a2<tm1Dcs> PMID:12950107
- Pafah1b1 (platelet-activating factor acetylhydrolase, isoform 1b, subunit 1): Pafah1b1<Gt(IRESBetageo)1Hha>/Pafah1b1<Gt(IRESBetageo)1Hha> PMID:13129914
- Cep63 (centrosomal protein 63): Cep63<Gt(EUCE0251h11)Hmgu>/Cep63<Gt(EUCE0251h11)Hmgu> PMID:26158450
- Piwil2 (piwi-like RNA-mediated gene silencing 2): Piwil2<tm2.2Doca>/Piwil2<tm2.2Doca> PMID:23706823
- Tsga10 (testis specific 10): Tsga10<em1Smoc>/Tsga10<+> PMID:32790169
- Rad18 (RAD18 E3 ubiquitin protein ligase): Rad18<tm1Stat>/Rad18<tm1Stat> PMID:19068231
- Dmrtc2 (doublesex and mab-3 related transcription factor like family C2): Dmrtc2<tm1.2Zark>/Dmrtc2<tm1.2Zark> PMID:17447844
- Pramel1 (PRAME like 1): Pramel1<em1Liuw>/Pramel1<em1Liuw> PMID:37781892
- Helq (helicase, POLQ-like): Helq<Gt(RRF112)Byg>/Helq<Gt(RRF112)Byg> PMID:24005329
- Fshr (follicle stimulating hormone receptor): Fshr<tm1Saco>/Fshr<tm1Saco> PMID:10775161
- Kif18a (kinesin family member 18A): Kif18a<gcd2>/Kif18a<gcd2> PMID:25824710
- Tdrd9 (tudor domain containing 9): Tdrd9<tm1.1Chum>/Tdrd9<tm1.1Chum> PMID:20059948

Further genes annotated to more specific terms (18):
- Cirbp (cold inducible RNA binding protein)
- Fshb (follicle stimulating hormone beta)
- Pik3cb (phosphatidylinositol-4,5-bisphosphate 3-kinase catalytic subunit beta)
- Ranbp9 (RAN binding protein 9)
- Etv5 (ets variant 5)
- Mcm9 (minichromosome maintenance 9 homologous recombination repair factor)
- Dhh (desert hedgehog)
- Brip1 (BRCA1 interacting protein C-terminal helicase 1)
- Phyh (phytanoyl-CoA hydroxylase)
- Acvr2a (activin receptor IIA)
- Nxf2 (nuclear RNA export factor 2)
- Wfs1 (wolframin ER transmembrane glycoprotein)
- Rnf8 (ring finger protein 8)
- Usp1 (ubiquitin specific peptidase 1)
- Rpl39l (ribosomal protein L39-like)
- Fancm (Fanconi anemia, complementation group M)
- Tspyl5 (testis-specific protein, Y-encoded-like 5)
- Zbtb16 (zinc finger and BTB domain containing 16)
